# BIOCARTA_AKAP13_PATHWAY

Organism: Homo sapiens
Source: MSigDB 2026.2.Hs, BioCarta pathways

Rho-Selective Guanine Exchange Factor AKAP13 Mediates Stress Fiber Formation. The A-kinase anchor protein 13 (AKAP13, also known as AKAP-LBC) is one of a group of structurally diverse proteins, which have the common function of binding to the regulatory subunit of protein kinase A (PKA) and confining the holoenzyme to discrete locations within the cell. AKAP13 is a splice variant of the oncogene Lbc. Alternative splicing of the AKAP13 gene results in at least 3 transcript variants encoding different isoforms containing a Dbl oncogene homology (DH) domain and a pleckstrin homology (PH) domain. The DH domain is associated with guanine nucleotide exchange activation for the Rho/Rac family of small GTP binding proteins, resulting in the conversion of the inactive GTPase to the active form capable of transducing signals. The PH domain has multiple functions. These splice variants contain a fragment that was originally identified as Ht31 which acts as a scaffolding protein to regulate the Rho signaling pathway and as protein kinase A-anchoring protein creating a coordination of these two signalling pathways. Diviani et al. found that in HEK293 cells LPA induced stimulation preferentially activates AKAP13 via G-alpha12. As yet targets for the anchored PKA have not been identified. AKAP13 and Rho do not appear to be phosphorylated by PKA. Diviani et al also found that the Lbc oncogene and protooncogene splice variant show higher activation and stress fiber localization. This appears to be a result of the presence of N terminal inhibitory sequences. A similar model of regulation has been proposed for Dbl and Vav.

Members (11):
- AKAP13 (A-kinase anchoring protein 13)
- GNA12 (G protein subunit alpha 12)
- LPAR1 (lysophosphatidic acid receptor 1)
- LPAR2 (lysophosphatidic acid receptor 2)
- LPAR3 (lysophosphatidic acid receptor 3)
- PRKACB (protein kinase cAMP-activated catalytic subunit beta)
- PRKACG (protein kinase cAMP-activated catalytic subunit gamma)
- PRKAG1 (protein kinase AMP-activated non-catalytic subunit gamma 1)
- PRKAR2A (protein kinase cAMP-dependent type II regulatory subunit alpha)
- PRKAR2B (protein kinase cAMP-dependent type II regulatory subunit beta)
- RHOA (ras homolog family member A)
